Regulator: Lzts1 (leucine zipper, putative tumor suppressor 1)
Species: Mus musculus
Database: RegNetwork

Targets (27):
Gtf3c3 Ssb Polr3e Brf2 Polr3d Snapc1 Brf1 Polr2k Zfp143 Nfib Polr3a Snapc3 Polr1c Polr2f Polr3k Polr2h Gtf3c1 Polr3h Gtf3c4 Polr3f Tbp Polr3b Snapc2 Bdp1 Polr2l
Polr2e Polr3g
